GO term: positive regulation of interleukin-2 production
Species: Rattus norvegicus
Database: Gene Ontology annotations
Description: Any process that activates or increases the frequency, rate, or extent of interleukin-2 production.
Identifier: GO:0032743
Synonyms: positive regulation of IL-2 production; up regulation of interleukin-2 production; up-regulation of interleukin-2 production; upregulation of interleukin-2 production
Parent terms: is a positive regulation of cytokine production; is a regulation of interleukin-2 production
Regulates: positively regulates interleukin-2 production
Aspect: biological process
Evidence codes: IDA direct assay; IEA electronic annotation; IMP mutant phenotype; ISO sequence orthology; ISS sequence or structural similarity

Genes annotated directly (13):
- Tnfsf4 (TNF superfamily member 4): involved in, IDA PMID:9790919
- Stoml2 (stomatin like 2): involved in, ISS; IEA; ISO
- Glmn (glomulin, FKBP associated protein): acts upstream of or within, ISO | involved in, ISO
- Il1a (interleukin 1 alpha): acts upstream of, IMP (occurs in colon) PMID:31172560 | involved in, ISO
- Fcer1g (Fc epsilon receptor Ig): involved in, IDA PMID:1714902
- Card11 (caspase recruitment domain family, member 11): acts upstream of or within, ISO | involved in, IEA; ISO
- Abl1 (ABL proto-oncogene 1, non-receptor tyrosine kinase): acts upstream of or within, ISO | involved in, IEA
- Abl2 (ABL proto-oncogene 2, non-receptor tyrosine kinase): acts upstream of or within, ISO | involved in, IEA
- Cd1d1 (CD1d1 molecule): acts upstream of or within, ISO | involved in, IEA
- Ccr2 (C-C motif chemokine receptor 2): involved in, ISS; ISO
- Prkd2 (protein kinase D2): involved in, ISS; IEA; ISO
- Cd28 (Cd28 molecule): acts upstream of or within, ISO | involved in, ISS; ISO
- Anxa1 (annexin A1): involved in, ISS; ISO

Genes annotated directly: involved in, ISO (10):
- Clec7a (C-type lectin domain containing 7A)
- Defb25 (defensin beta 25)
- Il1b (interleukin 1 beta)
- Pde4b (phosphodiesterase 4B)
- Pde4d (phosphodiesterase 4D)
- Plcg2 (phospholipase C, gamma 2)
- Pnp (purine nucleoside phosphorylase)
- Ptprc (protein tyrosine phosphatase, receptor type, C)
- Runx1 (RUNX family transcription factor 1)
- Traf6 (TNF receptor associated factor 6)

Genes annotated directly: involved in, IEA; ISO (5):
Traf2, Irf4, Malt1, Map3k7, Sptbn1

Genes annotated directly: acts upstream of or within, ISO (11):
- Btnl2 (butyrophilin-like 2)
- Carmil2 (capping protein regulator and myosin 1 linker 2)
- Cd276 (Cd276 molecule)
- Cd3e (CD3 epsilon subunit of T-cell receptor complex)
- Cd83 (CD83 molecule)
- Prkcq (protein kinase C, theta)
- Ripk2 (receptor-interacting serine-threonine kinase 2)
- Sash3 (SAM and SH3 domain containing 3)
- Stat5a (signal transducer and activator of transcription 5A)
- Stat5b (signal transducer and activator of transcription 5B)
- Vtcn1 (V-set domain containing T cell activation inhibitor 1)
